Organism: Homo sapiens
Source: Enrichr library TargetScan microRNA 2017
Set type: predicted targets of a microRNA
Resource: http://www.targetscan.org/

Genes (1866):
A1CF, AAK1, AARS2, ABCD2, ABCG4, ABHD13, ABHD17C, ABHD5, ABL1, ABLIM1, ACBD7, ACER3, ACOT13, ACOX1, ACSL1, ACSL6, ACTR1A, ACVR1C, ACVR2B, ACYP2, ADAMTS5, ADARB1, ADAT2, ADCY1, ADCY7,
ADGRE2, ADGRF1, ADGRF5, ADGRG2, ADK, ADRA2A, AEBP1, AFF3, AFF4, AGAP1, AGO1, AGO2, AGPAT3, AGPAT4, AGPS, AHI1, AIDA, AJAP1, AJUBA, AKAP1, AKAP11, AKAP14, AKAP5, AKR1B1, AKR1C1,
AKT3, ALAD, ALB, ALDH18A1, ALDH1L2, ALDOB, ALDOC, ALPK3, ALX4, AMIGO2, AMOT, AMOTL1, AMZ1, ANGPTL7, ANKDD1A, ANKRD10, ANKRD12, ANKRD13C, ANKRD50, ANKRD52, ANKS1B, ANTXR2, AP1S2, AP1S3, AP3B1,
AP3M1, APBB2, APOBEC2, APOBEC4, APOL3, APOL6, APOOL, APPBP2, ARFIP2, ARHGAP11A, ARHGAP17, ARHGAP19, ARHGAP26, ARHGAP27, ARHGAP28, ARHGAP35, ARHGAP42, ARHGAP45, ARHGEF10, ARHGEF3, ARHGEF7, ARHGEF9, ARIH1, ARL1, ARL14EP,
ARL17A, ARL3, ARL5B, ARL6IP5, ARL8B, ARMC8, ARMCX6, ARPP21, ARRDC3, ASB1, ASB15, ASB7, ASPH, ASXL3, ATAD1, ATCAY, ATF7, ATG10, ATG12, ATG4A, ATG5, ATG9A, ATM, ATMIN, ATP11B,
ATP2A3, ATP4A, ATP5IF1, ATP5MC3, ATP8B3, ATP9A, ATRNL1, ATXN1, ATXN3, ATXN7L1, AUNIP, AUTS2, AVEN, B3GALNT1, B3GALNT2, B3GAT2, B3GLCT, B3GNT5, B4GALT5, BAG2, BAG5, BAZ2A, BBS5, BBX, BCAT1,
BCCIP, BCL11B, BCL2L11, BCL7A, BCLAF1, BCLAF3, BEND4, BFAR, BICRAL, BID, BLOC1S6, BMERB1, BMF, BMP2, BMP6, BMS1, BNC2, BOC, BOD1, BRCC3, BRD3, BRINP3, BRK1, BRPF3, BRWD1,
BRWD3, BTBD3, BTG2, BTN3A2, C18orf54, C19orf12, C1orf116, C1orf21, C1QTNF6, C20orf202, C2orf68, C3orf62, C5orf63, C8A, C8B, CA13, CAB39, CACNA1B, CACNA1C, CACNA1E, CACNA2D4, CACNB1, CACNB4, CACNG8, CALM3,
CAMK2D, CAMSAP2, CAMTA1, CAND1, CAP2, CARD11, CARD18, CASK, CASP10, CASP4, CAT, CAV1, CBFA2T2, CBFB, CBX5, CC2D1B, CCDC125, CCDC13, CCDC141, CCDC172, CCDC25, CCDC3, CCDC50, CCDC80, CCDC86,
CCDC93, CCDC9B, CCL22, CCN1, CCN4, CCND2, CCNG1, CCNJ, CCNL2, CCR6, CCSAP, CCSER2, CCT5, CD160, CD164, CD177, CD180, CD274, CD2AP, CD300E, CD36, CD40LG, CD47, CD80, CD84,
CD93, CDC14A, CDC23, CDC42BPA, CDC42EP3, CDC42EP4, CDC42SE2, CDC6, CDHR1, CDK2AP1, CDK6, CDKN1A, CDKN1B, CDKN2D, CDON, CDRT15L2, CDS2, CEACAM5, CEBPA, CELF1, CELF5, CELSR2, CENPBD1P, CENPP, CEP128,
CEP41, CEP44, CEP85, CEP85L, CERS3, CFAP119, CFAP68, CFL2, CGA, CGGBP1, CGNL1, CHD7, CHL1, CHM, CHML, CHMP5, CHRNA5, CHRNB1, CHRNB2, CHST11, CHURC1, CILK1, CIMIP2A, CISD2, CITED4,
CLASP1, CLCC1, CLDN18, CLDN5, CLEC2D, CLEC4D, CLEC5A, CLIC5, CLIP2, CLK1, CLLU1-AS1, CLN8, CLVS1, CMKLR1, CMTM2, CMTM4, CNDP2, CNEP1R1, CNKSR2, CNKSR3, CNN3, CNNM1, CNNM2, CNOT6, CNTF,
CNTNAP2, COA5, COBL, COG3, COG4, COL12A1, COL19A1, COMMD2, COQ7, COX11, COX18, CPA4, CPD, CPEB3, CPLX2, CPNE3, CPNE4, CPNE7, CPPED1, CPSF6, CRAMP1, CREB3L2, CREBZF, CRHR1, CRIM1,
CRK, CRKL, CRLS1, CROCC, CRPPA, CRTAM, CRTC3, CSF2RB, CSPP1, CSRNP3, CTCF, CTNNB1, CTNND2, CTRL, CTSA, CTSC, CTSF, CTSS, CTSV, CTTNBP2NL, CUX1, CWF19L1, CXorf38, CYB561, CYB5D2,
CYBB, CYRIA, DAG1, DCAF10, DCAF16, DCAF4L1, DCAF4L2, DCAF8L1, DCC, DCLK1, DCP1A, DCTN5, DCUN1D4, DCUN1D5, DCX, DDHD1, DDHD2, DDIT4L, DDX3X, DDX3Y, DDX41, DEDD, DEGS1, DENND11, DENND1B,
DENND4A, DENND4B, DENND5B, DGKB, DGKG, DGKI, DGKQ, DHRSX, DHX33, DIABLO, DIO3, DIPK2A, DIPK2B, DISC1, DLG2, DLG3, DLG5, DMAC1, DMRTA1, DMXL2, DNAH5, DNAJC10, DNAJC27, DNAJC30, DNAJC5B,
DNAL1, DNM3, DOC2A, DOCK3, DOK6, DPAGT1, DPP6, DR1, DRAM1, DSTYK, DTX1, DTX4, DUSP11, DUSP4, DUSP6, DUXA, DYNC2LI1, DYNLT3, DYRK1A, DYRK2, DZIP1, E2F6, EAF2, ECI2, ECSIT,
EDA2R, EDNRA, EEA1, EEF2K, EEIG2, EFNA3, EFNA5, EGFL8, EGFR, EGLN1, EGR4, EIF2AK1, EIF4E, EIF4EBP2, EIF5AL1, ELF3, ELK4, ELMOD2, ELOC, ELOVL5, ELOVL7, EMCN, EMP2, ENGASE, ENOSF1,
ENPEP, ENPP1, ENTPD1, ENTPD4, ENTREP2, EP400, EPB41L4A, EPB41L5, EPG5, EPHA10, EPHA3, EPHA8, EPHB2, EPM2A, EPS8, EPX, ERAP1, ERCC4, ERCC6, ERH, ERLEC1, ERLIN2, ERMAP, ERN1, ESRP1,
ETNK1, ETS1, ETV1, EXOC2, EXOC5, EXOC8, EXOSC7, EXTL3, EYA1, FAABTP, FADS1, FAM111B, FAM131B, FAM133A, FAM13A, FAM168B, FAM180A, FAM193A, FAM20C, FAM219A, FAM219B, FAM221B, FAM53B, FAM53C, FAM76B,
FAM89B, FAM8A1, FANCF, FASTKD2, FAT3, FAXC, FBXL17, FBXL18, FBXL2, FBXL20, FBXL3, FBXL7, FBXO28, FBXO30, FBXO31, FBXO33, FBXO36, FBXO40, FBXO45, FBXW2, FCHO2, FCHSD2, FCN3, FCRLA, FDX1,
FGD6, FGF2, FGF7, FGFR1, FGL1, FGL2, FIGNL1, FKBP11, FLI1, FLOT2, FLVCR1, FMNL3, FMO1, FNIP1, FOXD2, FOXK2, FOXN3, FOXP1, FOXP2, FOXR2, FRMD6, FRS2, FTSJ1, FUCA2, FUT1,
FUT9, FXR1, FZD3, FZD5, FZD7, GAB1, GABPAP1, GABRA1, GABRA2, GABRA4, GABRB2, GABRG2, GALM, GALNT16, GALNT9, GAREM2, GATA2, GATA5, GBE1, GBP3, GBP4, GCNT1, GDAP2, GDE1, GEMIN8,
GFM1, GFPT2, GGPS1, GGT7, GHSR, GIMAP1, GIMAP4, GIMAP6, GIN1, GINS2, GIPC2, GJA3, GJC1, GLCE, GLG1, GLRX3, GLS, GLS2, GLYATL1, GNA12, GNA13, GNAI3, GNAO1, GNB1, GNG2,
GNG4, GNL3L, GNPDA2, GOLGA3, GOLGA6L10, GOLGA6L9, GOLM2, GORASP2, GP1BA, GPAM, GPAT4, GPATCH2L, GPBP1L1, GPC3, GPC4, GPD1L, GPD2, GPR158, GPR161, GPR173, GPR179, GPR65, GPRIN3, GPX3, GPX7,
GPX8, GRHL1, GRID1, GRIP1, GRM6, GSKIP, GSPT1, GTF2A2, GTF2H5, GTF2I, GTPBP10, GYS1, GZF1, H2AZ2, H2BW2, H6PD, HACD3, HACD4, HACE1, HADH, HAPLN2, HBS1L, HCN1, HCN3, HDAC2,
HDAC8, HDAC9, HEATR1, HECA, HECTD2, HECW2, HEG1, HELZ, HEMK1, HES2, HGS, HHLA1, HIBCH, HIC2, HIF1AN, HIPK1, HIPK3, HIRA, HIVEP2, HLCS, HMCN1, HMG20A, HMGN4, HMGXB4, HOMER1,
HOOK3, HOXA1, HOXB4, HPGD, HPS1, HPSE, HPSE2, HRNR, HSD3B7, HSF5, HSPA9, HTR1F, HTR3A, HYAL1, HYAL2, HYCC2, ICA1L, ICOSLG, IDH3A, IDS, IFI44L, IFIT5, IFITM1, IFITM10, IFNA8,
IFNAR2, IFNLR1, IGF1, IGF1R, IGF2BP1, IGF2R, IKBKB, IKZF1, IKZF2, IKZF3, IL17A, IL17RD, IL1R1, IL1RAP, IL22RA2, IL24, IL36RN, IL5RA, IL7, ILDR2, IMMP2L, ING5, INKA2, INPP5A, INPP5E,
INSL3, INSL6, INSM2, INSR, INTS13, INTS6, IPO5, IPO9, IQCE, IQCH, IQSEC1, IRAG1, IRAK4, IRF2, IRF4, IRS1, ISY1-RAB43, ITGB8, IVD, JADE1, JADE2, JADE3, JAGN1, JAK3, JCAD,
JMY, JOSD1, JPH2, JRK, KANK4, KAZN, KBTBD11, KCMF1, KCNH1, KCNIP4, KCNJ16, KCNJ5, KCNK10, KCNMA1, KCNQ5, KCNS1, KDM1B, KDM4C, KDM5A, KDM5B, KDM7A, KHK, KIAA0319, KIAA0825, KIAA1549,
KICS2, KIF1B, KIF1C, KIF2C, KIF3A, KIF5B, KLB, KLC1, KLF12, KLF3, KLHL14, KLHL20, KLHL21, KLHL23, KLHL24, KLHL28, KLHL3, KLHL9, KLK2, KLLN, KMT2D, KMT5B, KPNA4, KRT80, KRTAP4-6,
KSR2, KTI12, LALBA, LAMB3, LAMP2, LAMTOR3, LARP4, LAYN, LCOR, LCORL, LEPROT, LFNG, LGALSL, LGI2, LHFPL3, LHX6, LIMCH1, LIMS1, LIN28B, LINC00598, LINC02902, LINC02914, LMAN1, LMO3, LMOD3,
LMX1A, LMX1B, LNX1, LNX2, LPGAT1, LPIN2, LPIN3, LRATD1, LRATD2, LRCH2, LRIG2, LRP11, LRP2BP, LRP6, LRPAP1, LRRC15, LRRC18, LRRC2, LRRC20, LRRC25, LRRC40, LRRK1, LRRTM3, LSG1, LTBP2,
LTN1, LY6S-AS1, LYPD6, LZTFL1, LZTS1, MACC1, MACF1, MAF, MAFF, MAGEA5P, MAGEH1, MAGI2, MAGI3, MALT1, MAMLD1, MANEA, MAP1LC3B, MAP2, MAP2K6, MAP7D2, MAP9, MAPDA, MAPK1, MAPK10, MAPK14,
MAPK1IP1L, MAPK9, MARCHF1, MARCKS, MAST1, MAU2, MBD1, MBD2, MBNL2, MBNL3, MBP, MBTPS2, MCC, MCFD2, MCMDC2, MCPH1, MCTP2, MCUR1, MDM4, MEAF6, MED13, MED19, MED27, MEGF10, MEGF11,
MEGF9, MEOX1, METAP1, METTL15, METTL4, METTL8, MFSD8, MGAM, MGAT2, MGMT, MICAL3, MIDN, MIGA1, MIMS1, MINAR1, MIPOL1, MKI67, MKNK1, MLC1, MMP15, MMP24, MMP8, MMS22L, MN1, MOB4,
MON2, MORC3, MORN4, MPHOSPH8, MPIG6B, MPL, MPRIP, MRAS, MRI1, MRPL1, MRPL18, MRPL35, MRPL49, MRPL52, MRPS26, MRS2, MRTFB, MS4A10, MSR1, MSX2, MTAP, MTMR10, MTMR3, MTMR8, MTOR,
MTPN, MTSS1, MTX1, MUC20, MVB12B, MXRA5, MYBL1, MYCL, MYD88, MYLK4, MYO1H, MYT1L, N4BP1, N4BP2, N4BP3, NABP1, NAIP, NAP1L1, NARS2, NAV1, NCAM1, NCAM2, NCAPD3, NCK1, NCOA7,
NDE1, NDOR1, NDUFA10, NECAB1, NECAP1, NEGR1, NEIL3, NEK1, NEK10, NEK6, NEMP2, NETO2, NEURL1, NEXMIF, NEXN, NFAM1, NFASC, NFATC3, NFATC4, NFKB2, NFKBIZ, NFYA, NHLRC2, NHSL3, NIPA1,
NIPAL4, NISCH, NKAIN1, NKAIN2, NKAPD1, NLGN3, NLGN4Y, NLN, NME5, NMNAT1, NMNAT2, NMNAT3, NMRK1, NOD2, NOTCH2NLA, NOTCH3, NPAS2, NPR3, NPTN, NPTX1, NPVF, NPY1R, NR1I2, NR2C2, NR3C1,
NR5A1, NRCAM, NRG1, NRIP2, NRSN1, NRXN1, NSD2, NSD3, NSL1, NSRP1, NT5C2, NT5DC1, NTS, NUAK1, NUDT16, NUS1, NWD1, NXPE3, NYAP2, NYNRIN, OAF, OCLN, OCRL, OLA1, OLFML2A,
ONECUT2, OPN5, OR11A1, OR2L2, OR51E1, ORC4, ORC6, OSBPL8, OSGIN2, OTUD4, OTULIN, OTX1, OXSR1, P4HA1, P4HB, PABIR2, PABPC4L, PABPC5, PAFAH1B1, PAK6, PALLD, PALM2AKAP2, PALS1, PAN2, PAN3,
PAPPA, PARP11, PARP6, PATE3, PATJ, PAX6, PAX9, PCARE, PCBP3, PCDH10, PCDH11X, PCDH11Y, PCDH19, PCDH20, PCDHA1, PCDHA10, PCDHA11, PCDHA12, PCDHA13, PCDHA2, PCDHA3, PCDHA4, PCDHA5, PCDHA6, PCDHA7,
PCDHA8, PCDHA9, PCDHAC1, PCDHAC2, PCGF5, PCLO, PCYT2, PDAP1, PDCD1LG2, PDE11A, PDE12, PDE4DIP, PDE6H, PDE7A, PDE7B, PDGFRA, PDGFRB, PDIA6, PDK1, PDK3, PDLIM2, PDPK1, PDS5A, PDS5B, PDSS2,
PDX1, PDXK, PDXP, PEAK1, PEDS1, PEX13, PGAP1, PGBD5, PGM5, PHAF1, PHF12, PHF13, PHF19, PHGDH, PHKA1, PHTF2, PI15, PI4K2A, PIH1D2, PIK3CA, PIK3R1, PIKFYVE, PIP4K2A, PITPNM2, PITPNM3,
PJA2, PKD1, PLA2G15, PLA2R1, PLCXD3, PLD6, PLEKHA1, PLEKHA5, PLEKHG1, PLEKHH1, PLEKHM3, PLEKHO2, PLG, PLGLB1, PLGLB2, PLP1, PLPP6, PLSCR4, PLXNA2, PLXNC1, PNCK, PNRC2, POFUT2, POGLUT1, POGZ,
POLE3, POLR1A, POLR1D, POLR2J2, POLR2J3, POLR3G, POMK, POP1, POU2F3, PPEF1, PPFIA1, PPFIBP1, PPIA, PPM1A, PPM1E, PPP1R12B, PPP1R16B, PPP1R3A, PPP2R2A, PPP2R5E, PPP3R2, PRDM15, PRDM6, PRKAA2, PRKAB2,
PRKACB, PRKAG2, PRKCB, PRKD3, PRLR, PRMT6, PRND, PROM1, PRPF38A, PRR15, PRR29, PRRC1, PRRG1, PRRX1, PRSS12, PRTG, PRUNE1, PSD, PSEN1, PSMD3, PSME1, PSME3IP1, PSPH, PTCH1, PTCHD1,
PTGDR2, PTGER2, PTGER3, PTGFR, PTPN1, PTPN14, PTPRD, PTPRE, PTPRF, PTPRO, PTPRT, PURB, PUS7, PXK, PXMP4, PXYLP1, QDPR, QKI, QSER1, QSOX2, R3HDM1, RAB22A, RAB23, RAB27B, RAB2A,
RAB39B, RAB3GAP1, RAB3IP, RAB41, RAB43, RAB8B, RAD18, RAD50, RAD51AP1, RAD51D, RAG1, RALGAPA1, RALGAPB, RALGPS1, RANBP9, RAP2C, RAPGEF5, RASA4, RASAL2, RASD2, RASGRF2, RASL11B, RASSF1, RASSF6, RASSF8,
RAVER2, RBFOX2, RBM15B, RBM20, RBM27, RBM41, RBM44, RBM45, RBM46, RBM4B, RBM8A, RC3H1, RCN1, RCOR2, RDH13, RDX, RELL1, REST, RETREG1, RFC1, RFC5, RFPL4B, RFX7, RGS11, RGS13,
RGS5, RHOBTB1, RHOBTB3, RHOU, RHPN1, RIBC1, RIMBP2, RIMKLA, RLIG1, RMND5A, RND1, RND2, RNF10, RNF141, RNF145, RNF19A, RNF43, RNF6, RNF8, RORA, RPL10, RPL28, RPL32, RPP14, RPRD1B,
RPS27L, RPS6KB1, RPUSD1, RRAGD, RRP15, RSAD2, RSBN1, RTF1, RTL10, RTL5, RTN4RL1, RUFY1, RUNDC1, RUNX1T1, RUNX2, RWDD4, S100Z, SAA2, SAMD12, SAMD8, SANBR, SAP130, SATL1, SAV1, SBF1,
SBNO1, SC5D, SCAI, SCAMP1, SCD5, SCN2A, SCN3B, SCRN1, SCUBE3, SDHB, SEC62, SELENOF, SEMA4G, SEMA5B, SENP6, SEPTIN3, SERINC5, SERPINB8, SERTAD4, SESN1, SESTD1, SETD1B, SETD9, SF3B3, SFMBT1,
SFMBT2, SFTA3, SFTPA1, SGCD, SGCG, SGIP1, SGSM1, SGSM2, SH2B3, SH2D3A, SH2D4A, SH3BGRL2, SH3BP4, SH3BP5, SH3RF1, SH3RF3, SH3TC2, SHANK3, SHC3, SHC4, SHCBP1, SHE, SHISA9, SHOX2, SHROOM4,
SIK1, SIK2, SIK3, SIKE1, SIPA1L3, SKA3, SKAP2, SKI, SLAIN2, SLC13A3, SLC15A2, SLC1A2, SLC24A4, SLC25A12, SLC25A24, SLC25A25, SLC26A4, SLC26A7, SLC27A4, SLC2A12, SLC30A1, SLC30A4, SLC30A6, SLC30A7, SLC34A2,
SLC35B4, SLC35D1, SLC35E1, SLC35F6, SLC35G1, SLC36A1, SLC38A1, SLC38A2, SLC3A1, SLC40A1, SLC48A1, SLC5A7, SLC6A20, SLC7A11, SLC7A14, SLC7A2, SLC7A6, SLC8A1, SLC9A2, SLC9A8, SLC9C1, SLCO1A2, SLFN13, SLIT1, SLITRK3,
SLITRK4, SLMAP, SMAD6, SMAD9, SMARCA4, SMARCA5, SMC1A, SMG1, SMG6, SMIM20, SMIM21, SMIM7, SMNDC1, SMOC2, SMPD3, SMU1, SMURF1, SNCAIP, SNED1, SNHG28, SNPH, SNRK, SNRNP48, SNRPD1, SNTB2,
SNX10, SNX18, SNX20, SNX5, SNX8, SOAT2, SOCS4, SOX11, SOX4, SP5, SPATA13, SPATA6, SPEN, SPHKAP, SPMIP4, SPOCK1, SPRYD4, SPTBN1, SPTBN5, SRARP, SRD5A2, SRM, SRP19, SRP72, SRPK1,
SRRM2, SRRM3, SRRM4, SRSF10, SRSF11, SS18, SSR3, ST6GAL2, ST8SIA3, STAB2, STARD8, STAT5B, STBD1, STK17B, STK26, STK3, STK33, STK4, STN1, STON1, STOX2, STPG1, STRIP2, STUM, STX11,
STX5, SUOX, SV2A, SV2B, SYN2, SYN3, SYNCRIP, SYNJ2BP, SYNPO2, SYNPO2L, SYT11, SYT2, SYT9, TAB3, TACC2, TAF1A, TAF4B, TAF5, TAF6, TAF7L, TAFA5, TAL1, TAS2R13, TASL, TASOR,
TBC1D16, TBC1D23, TBC1D24, TBC1D9, TBC1D9B, TBKBP1, TBL1X, TBX2, TBX4, TCEAL9, TCF19, TCF7, TCP11L1, TDRD1, TDRP, TEAD2, TEC, TENT5A, TET2, TEX15, TEX29, TEX55, TEX56P, TFEC, TFPI,
THEM4, THEM6, THPO, THRB, THSD7A, THUMPD2, TIAM1, TIGAR, TIGIT, TIMM13, TIMM21, TIPE3, TJP1, TLCD2, TLL2, TLR7, TM2D3, TM4SF18, TM4SF4, TMBIM6, TMCO4, TMEM108, TMEM117, TMEM119, TMEM132B,
TMEM135, TMEM14EP, TMEM156, TMEM170B, TMEM174, TMEM185A, TMEM186, TMEM196, TMEM207, TMEM215, TMEM232, TMEM236, TMEM245, TMEM248, TMEM263, TMEM45B, TMEM63C, TMEM64, TMEM65, TMOD3, TMPO, TMPRSS11BNL, TMPRSS11D, TMPRSS13, TNFSF15,
TNKS, TNNI1, TNPO1, TNRC6B, TNS1, TOMM34, TOMM70, TOR1AIP2, TOX4, TP53I11, TP53INP1, TP53RK, TPRG1, TRAM2, TRAPPC8, TRDMT1, TRIB3, TRIM10, TRIM14, TRIM2, TRIM23, TRIM25, TRIM33, TRIM37, TRIM5,
TRIM58, TRIM66, TRIM9, TRIP11, TRIP12, TRIP4, TRMT1L, TRMT9B, TRPS1, TRUB1, TSPY1, TSPY2, TSPY3, TSPY4, TTC23, TTC4, TTC7A, TTYH3, TUSC2, TXLNG, TXNDC5, TYW3, U2SURP, UAP1, UBA6,
UBE2A, UBE2D2, UBE2D3, UBE2F, UBE2Q2, UBE2QL1, UBN1, UBQLN1, UBQLN2, UBXN2B, UBXN4, UCHL5, UEVLD, UNC119B, UNC5C, UPB1, UPK3B, UQCRQ, URM1, UROC1, USF3, USP12, USP21, USP25, USP31,
USP34, USP35, USP42, UST, UTP11, UTP15, UTRN, UVSSA, VAMP1, VANGL1, VAPA, VAPB, VASH1, VASH2, VCPIP1, VCPKMT, VGLL3, VPS13A, VPS13D, VPS37A, VSIG1, WBP1L, WDFY3, WDR7, WDR72,
WIF1, WNK3, WNT8A, WSB1, WSCD1, WWC1, WWC3, XG, XK, XKR4, XPNPEP3, XPO4, XRRA1, YIPF4, YLPM1, YPEL2, YPEL5, YTHDF3, YWHAB, ZBTB10, ZBTB38, ZBTB41, ZBTB43, ZBTB46, ZBTB47,
ZBTB8B, ZC3H12B, ZC3H12C, ZC3H6, ZDHHC15, ZDHHC16, ZDHHC20, ZDHHC21, ZDHHC3, ZDHHC7, ZEB2, ZFAND5, ZFR, ZFR2, ZFX, ZFYVE21, ZGLP1, ZIC3, ZIM3, ZKSCAN8, ZMIZ2, ZMYM2, ZNF136, ZNF143, ZNF148,
ZNF180, ZNF181, ZNF197, ZNF236, ZNF248, ZNF25, ZNF260, ZNF264, ZNF275, ZNF276, ZNF284, ZNF30, ZNF317, ZNF319, ZNF324, ZNF33A, ZNF346, ZNF395, ZNF415, ZNF416, ZNF417, ZNF430, ZNF480, ZNF507, ZNF540,
ZNF547, ZNF555, ZNF558, ZNF568, ZNF584, ZNF585B, ZNF587, ZNF592, ZNF596, ZNF615, ZNF618, ZNF621, ZNF623, ZNF652, ZNF704, ZNF714, ZNF721, ZNF740, ZNF764, ZNF776, ZNF782, ZNF800, ZNF829, ZNF830, ZNF831,
ZNF84, ZNF875, ZNF879, ZNG1A, ZNG1B, ZNG1C, ZNG1E, ZNG1F, ZNRF1, ZSCAN1, ZSCAN2, ZSCAN22, ZSWIM2, ZWINT, ZYG11B, ZZZ3

Set: hsa-miR-4718
